Organism: Homo sapiens
Source: Harmonizome dataset COMPARTMENTS Curated Protein Localization Evidence Scores
Set type: cellular component
Association: protein-cellular component associations by integrating evidence from manual literature curation
Measurement: association by literature curation

Genes (99):
SPTBN5, MYO1A, SPTBN4, SPTBN2, MAEA, MYH9, TRPC4, SLC2A1, EXOC1, DLG4, ANLN, LANCL2, LLGL1, ACTR2, CLASP1, MAPRE1, EPB41, MYO5B, SLC4A1, STIM1, CORO1A, ASPH, GYPC, BSN, PCLO,
TCHP, LASP1, SPTB, GYS2, NSMF, SELE, EXOC3L1, SPTAN1, SPTBN1, EPB41L2, PKD2, SPTA1, MYADM, PLEKHH2, EZR, SEPTIN12, CAPN2, DSTN, TRPV4, SEPTIN7, GM2A, TMOD1, SEPTIN5, SEPTIN8, MED28,
SEPTIN3, SEPTIN11, SEPTIN6, SEPTIN1, FLNA, EXOC3L4, SHROOM4, MYH2, PRKCZ, WASL, MLPH, EXOC3L2, CFL1, SEPTIN2, SEPTIN10, SEPTIN14, PPP1R9B, PSTPIP1, NLRP5, CALD1, CAPZB, NOS2, EXOC6B, ACTB, DMTN,
HAMP, KNCN, CAPZA2, CAPZA3, SCNN1A, MARK2, MYRIP, EXOC2, EXOC3, PPP1R9A, FABP1, EXOC6, NF2, EPB42, TNFAIP2, TPM4, CAP1, MYO1F, MPP1, ANK1, EXOC8, EXOC4, EXOC7, ACTN4

Gene list: cell cortex part
Any constituent part of the cell cortex, the region of a cell that lies just beneath the plasma membrane and often, but not always, contains a network of actin filaments and associated proteins. (Gene Ontology, GO_0044448)
